# autosomal dominant nonsyndromic deafness 86

Organism: Drosophila melanogaster
Source: Alliance of Genome Resources disease annotations
Evidence codes: IEA electronic annotation

An autosomal dominant nonsyndromic deafness characterized by late-onset progressive hearing loss through p53-mediated hair cell apoptosis that has material basis in heterozygous mutation in the THOC1 gene on chromosome 18p11.

Associated genes (1):
- Hpr1 (Hpr1): implicated via orthology, IEA based on THOC1 (Hsa)

Identifier: DOID:0070610
Synonyms: Deafness, autosomal dominant 86; DFNA86; HEARING LOSS, AUTOSOMAL DOMINANT 86
Parent terms: is a autosomal dominant nonsyndromic deafness
